GO term: cellular response to vitamin K
Species: Canis lupus familiaris
Database: Gene Ontology annotations
Description: Any process that results in a change in state or activity of a cell (in terms of movement, secretion, enzyme production, gene expression, etc.) as a result of a vitamin K stimulus.
Identifier: GO:0071307
Parent terms: is a response to vitamin K; is a cellular response to vitamin; is a cellular response to ketone
Aspect: biological process
Evidence codes: IEA electronic annotation

Genes annotated directly (2):
- GAS6 (growth arrest specific 6): involved in, IEA
- POSTN (periostin): involved in, IEA
